Organism: Xenopus laevis
Source: Gene Ontology annotations
Aspect: biological process
Evidence codes: IEA electronic annotation

Genes annotated directly (1):
- ppp1r3b.L (protein phosphatase 1 regulatory subunit 3B L homeolog): acts upstream of or within, IEA

GO term: regulation of glycogen catabolic process
Any process that modulates the frequency, rate or extent of the chemical reactions and pathways resulting in the breakdown of glycogen.
Identifier: GO:0005981
Synonyms: regulation of glycogen breakdown; regulation of glycogen catabolism; regulation of glycogen degradation; regulation of glycogenolysis
Parent terms: is a regulation of carbohydrate catabolic process; is a regulation of glycogen metabolic process
Regulates: regulates glycogen catabolic process
